Gene set: HBV genotype B pol (gene: P)
Species: Homo sapiens
Database: Enrichr library Virus-Host PPI P-HIPSTer 2020
Set type: human proteins that interact, or are predicted to interact, with a virus or viral protein
Resource: http://phipster.org/

Genes (27):
YWHAE, YWHAB, ATM, YWHAH, TP53, YWHAZ, YWHAQ, EP300, YWHAG, BRCA1, FN1, FASLG, ELAVL1, APP, FMNL1, CD8A, GRB2, SFN, NPM1, VARS1, HSPA4, SRPK2, SRC, ESR1, BAG3,
EZR, PKM
